# spermatogenic failure 11

Organism: Homo sapiens
Source: Rat Genome Database disease ontology annotations
Evidence codes: IAGP association of genotype and phenotype

A spermatogenic failure that is characterized by autosomal dominant inheritance of oligozoospermia and in some cases teratozoospermia and/or moderate asthenozoospermia that has material basis in mutation in the KLHL10 gene on chromosome 17q21.

Genes annotated directly (1):
- KLHL10 (kelch like family member 10): IAGP from ClinVar; IAGP from OMIM; IAGP from ClinVar PMID:25741868

Identifier: DOID:0070180
Synonyms: KLHL10-RELATED CONDITION; SPGF11
Parent terms: is a autosomal dominant disease; is a spermatogenic failure
